Organism: Bos taurus
Source: Gene Ontology annotations
Aspect: biological process
Evidence codes: IEA electronic annotation

Genes annotated directly: involved in, IEA (7):
ACTL6A, INO80C, NFRKB, RUVBL1, RUVBL2, TFPT, YY1

GO term: positive regulation of telomere maintenance in response to DNA damage
Any process that activates or increases the frequency, rate or extent of telomere maintenance in response to DNA damage.
Identifier: GO:1904507
Synonyms: positive regulation of DNA damage response, telomere maintenance; up regulation of DNA damage response, telomere maintenance; up regulation of telomere maintenance in response to DNA damage; up-regulation of DNA damage response, telomere maintenance; up-regulation of telomere maintenance in response to DNA damage; upregulation of DNA damage response, telomere maintenance
Parent terms: is a positive regulation of telomere maintenance; is a positive regulation of response to stimulus; is a regulation of telomere maintenance in response to DNA damage
Regulates: positively regulates telomere maintenance in response to DNA damage
